# response to bleomycin

Organism: Arabidopsis thaliana
Source: Gene Ontology annotations
Aspect: biological process
Evidence codes: IEP expression pattern

Any process that results in a change in state or activity of a cell or an organism (in terms of movement, secretion, enzyme production, gene expression, etc.) as a result of a bleomycin stimulus.

Genes annotated directly (1):
- LIG6 (DNA LIGASE 6): involved in, IEP PMID:26074930

Identifier: GO:1904975
Parent terms: is a response to nitrogen compound; is a response to oxygen-containing compound
